# protein localization to cytosolic proteasome complex

Organism: Rattus norvegicus
Source: Gene Ontology annotations
Aspect: biological process
Evidence codes: ISO sequence orthology

A process in which a protein is transported to, or maintained in, a location within a cytosolic proteasome complex.

Genes annotated directly (1):
- Atxn3 (ataxin 3): involved in, ISO

Identifier: GO:1904327
Synonyms: protein localisation in cytosolic proteasome complex; protein localisation to cytosolic proteasome complex; protein localization in cytosolic proteasome complex
Parent terms: is a intracellular protein localization
